positive regulation of DNA metabolic process
Homo sapiens, miEAA, miRPathDB GO Biological process mature

microRNAs (23):
hsa-miR-101-3p hsa-miR-133b hsa-miR-135a-5p hsa-miR-138-5p hsa-miR-148a-3p hsa-miR-149-5p hsa-miR-152-3p hsa-miR-16-5p hsa-miR-184 hsa-miR-186-5p hsa-miR-193b-3p hsa-miR-199a-3p hsa-miR-200a-3p hsa-miR-21-5p hsa-miR-221-3p hsa-miR-223-3p hsa-miR-34a-5p hsa-miR-374c-3p hsa-miR-378a-3p hsa-miR-422a hsa-miR-451a hsa-miR-615-3p hsa-miR-708-5p
